GO term: signal transduction (part 2 of 2)
Species: Homo sapiens
Database: Gene Ontology annotations
Description: The cellular process in which a signal is conveyed to trigger a change in the activity or state of a cell. Signal transduction begins with reception of a signal (e.g. a ligand binding to a receptor or receptor activation by a stimulus such as light), or for signal transduction in the absence of ligand, signal-withdrawal or the activity of a constitutively active receptor. Signal transduction ends with regulation of a downstream cellular process, e.g. regulation of transcription or regulation of a metabolic process. Signal transduction covers signaling from receptors located on the surface of the cell and signaling via molecules located within the cell. For signaling between cells, signal transduction is restricted to events at and within the receiving cell.
Identifier: GO:0007165
Parent terms: is a cellular process; is a regulation of cellular process; part of cell communication; part of signaling; part of cellular response to stimulus
Child terms with annotated genes: immune response-regulating signaling pathway (387); cell surface receptor signaling pathway (1814); G protein-coupled receptor signaling pathway (1254); serotonin receptor signaling pathway (15); phototransduction (40); hormone-mediated signaling pathway (134); carbohydrate mediated signaling (9); signal transduction involved in regulation of gene expression (8); neuronal signal transduction (7); intracellular signal transduction (1617); signal transduction in absence of ligand (17); bile acid signaling pathway (6); lipoprotein particle mediated signaling (5); sphingolipid mediated signaling pathway (17); apoptotic signaling pathway (246); necroptotic signaling pathway (9); postsynaptic signal transduction (51); granzyme-mediated programmed cell death signaling pathway (17); ligand-gated ion channel signaling pathway (36)
Aspect: biological process
Further genes annotated only to more specific terms: 3201
Evidence codes: IBA biological aspect of ancestor; IC inferred by curator; IDA direct assay; IEA electronic annotation; IEP expression pattern; IMP mutant phenotype; IPI physical interaction; ISO sequence orthology; ISS sequence or structural similarity; NAS non-traceable author statement; TAS traceable author statement

Genes annotated directly, continued:
- NAE1: involved in, TAS PMID:8626687
- NAMPT: involved in, TAS PMID:8289818
- NCK2: involved in, TAS PMID:9737977
- NCR1: involved in, TAS PMID:9730896
- NCR2: involved in, TAS PMID:10049942
- NDNF: involved in, IDA PMID:24706764
- NEDD9: involved in, TAS PMID:8668148
- NET1: involved in, TAS PMID:8649828
- NFAM1: involved in, IDA PMID:12615919
- NFAT5: involved in, NAS PMID:10377394
- NFKBIB: involved in, TAS PMID:7776974
- NLRP1: involved in, IMP PMID:30096351
- NLRP12: involved in, NAS PMID:12019269
- NLRP3: involved in, NAS PMID:11786556
- NMB: involved in, TAS PMID:2458345
- NOD1: involved in, TAS PMID:10329646; TAS PMID:15967716
- NOX1: involved in, TAS PMID:17673675
- NPHP1 (nephrocystin 1): involved in, NAS PMID:12244321
- NPHP4: involved in, NAS PMID:12244321
- NPM1 (nucleophosmin 1): involved in, NAS PMID:16130169
- NR1I2: involved in, TAS PMID:9784494
- NR1I3: involved in, TAS PMID:8020947
- NR2E3: involved in, TAS PMID:10220376
- NR2F1: involved in, TAS PMID:2739739
- NR3C1: involved in, TAS PMID:7769088
- NR3C2: involved in, TAS PMID:3037703
- NR4A1: involved in, TAS PMID:2626032
- NRG2: involved in, TAS PMID:9168114; TAS PMID:9168115; IEA
- NRGN (neurogranin): involved in, TAS PMID:10075657
- NRP1: involved in, TAS PMID:9288753
- NRXN1: involved in, ISS; IBA
- NRXN2: involved in, NAS PMID:18923512; ISS; IBA
- NRXN3: involved in, NAS PMID:18923512; IBA
- NSMAF: involved in, TAS PMID:8808629; IEA
- NTF3: involved in, TAS PMID:2236018
- NTS: involved in, NAS PMID:8954810
- OGT: involved in, TAS PMID:9083067
- OMP: involved in, TAS PMID:8790421; IEA
- OPHN1: involved in, TAS PMID:9582072; IEA
- OPN1LW: involved in, TAS PMID:2937147
- OPN1SW: involved in, TAS PMID:2937147
- OPTN: involved in, TAS PMID:9488477
- OR1E2: involved in, TAS PMID:8004088; IBA
- OR1F1: involved in, NAS PMID:9500546; IBA
- OR1G1: involved in, NAS PMID:8004088; IBA
- OR2F1 (olfactory receptor family 2 subfamily F member 1): involved in, NAS PMID:9500546
- OR3A1: involved in, NAS PMID:8921386; IBA
- OR3A2: involved in, TAS PMID:8921386; IBA
- OR3A3: involved in, NAS PMID:8004088; IBA
- OR52A1: involved in, TAS PMID:10512676
- OR5I1: involved in, NAS PMID:9787077
- OR6A2: involved in, NAS PMID:9787077
- OSTF1: involved in, TAS PMID:10092216; IBA
- OXSR1: involved in, IMP (part of cellular hyperosmotic response) PMID:16669787
- OXT: involved in, TAS PMID:10218979; IEA
- P2RX1: involved in, TAS PMID:9565569
- P2RX3: involved in, TAS PMID:9221902
- P2RX4: involved in, IDA PMID:9016352
- P2RX5: involved in, TAS PMID:9414125
- P2RX6: involved in, TAS PMID:9242461
- PAG1: involved in, TAS PMID:10790433
- PAK2: involved in, TAS PMID:7744004
- PAK4: involved in, TAS PMID:20070256; TAS PMID:9822598
- PAK5: involved in, TAS PMID:20070256
- PDAP1: involved in, TAS PMID:8780057
- PDCL: involved in, NAS PMID:10524200
- PDE11A: involved in, TAS PMID:10725373; IEA
- PDE4A: involved in, TAS PMID:8940140; IEA
- PDE7B: involved in, TAS PMID:10814504; IEA
- PDE9A: involved in, TAS PMID:9856478; IEA
- PDGFRB: involved in, IDA PMID:10821867
- PECAM1: involved in, TAS PMID:7994021; IEA
- PENK: involved in, TAS PMID:7057924; IEA
- PEX11A: involved in, IMP PMID:9792670
- PEX11B: involved in, ISS
- PGF: involved in, TAS PMID:9467961
- PGR: involved in, TAS PMID:1557371
- PHB1: involved in, TAS PMID:16130169
- PI4KA (phosphatidylinositol 4-kinase alpha): involved in, NAS PMID:7961848
- PI4KB: involved in, TAS PMID:9020160
- PIDD1: involved in, TAS PMID:10825539; IEA
- PIK3CB: involved in, NAS PMID:10570282
- PIK3CD: involved in, NAS PMID:9113989
- PILRA: acts upstream of or within, IDA PMID:10903717 | involved in, IBA
- PITPNC1: involved in, IMP PMID:10531358
- PKN1: involved in, TAS PMID:8135837; IEA
- PKN2: involved in, TAS PMID:7851406; IEA
- PKN3: involved in, TAS PMID:10441506; IEA
- PKP1: involved in, NAS PMID:7527055; NAS PMID:9326952
- PLA2G1B: involved in, TAS PMID:9886417
- PLAA: involved in, TAS PMID:9931468
- PLAU: involved in, TAS PMID:10749881
- PLAUR: involved in, TAS PMID:10749881
- PLCB1: involved in, NAS PMID:11118617; IEA
- PLPP1: involved in, IMP PMID:15461590; IBA; IEA
- PNOC: involved in, TAS PMID:9521323
- POMC: involved in, IMP PMID:9620771; ISS; IBA
- PPFIA1: involved in, TAS PMID:7796809
- PPP1R12B: involved in, TAS PMID:9570949; IEA
- PPP1R1B: involved in, TAS PMID:10604473; IEA
- PPP2R5C: involved in, NAS PMID:8703017; IEA
- PPP3CB: involved in, NAS PMID:8978785
- PPP4R1: involved in, NAS PMID:10026142
- PRKAA1: involved in, TAS PMID:8557660
- PRKAA2: involved in, TAS PMID:7959015
- PRKAB1: involved in, TAS PMID:9575201; IBA
- PRKAB2: involved in, TAS PMID:9575201; IBA
- PRKACB: involved in, TAS PMID:2342480
- PRKAG1: involved in, TAS PMID:2342480
- PRKCB: involved in, NAS PMID:3755548
- PRKCD (protein kinase C delta): involved in, TAS PMID:8357834
- PRKCE: involved in, TAS PMID:1382605
- PRKCH (protein kinase C eta): involved in, TAS PMID:1986216
- PRKCZ: involved in, TAS PMID:8224878
- PRKD1: involved in, TAS PMID:8119958
- PRKG1: involved in, TAS PMID:2792381; IBA
- PSD: involved in, NAS PMID:9417912
- PSTPIP1: involved in, TAS PMID:9857189
- PTGES: involved in, NAS PMID:10377395
- PTGES3: involved in, TAS PMID:8114727
- PTK2B: involved in, TAS PMID:10867021; TAS PMID:7499242
- PTK7: involved in, TAS PMID:7478540
- PTPRK (protein tyrosine phosphatase receptor type K): involved in, IDA PMID:16849327; IBA
- PTPRM: involved in, IDA PMID:15080886; IBA
- PTPRT: involved in, NAS PMID:16973135; IBA
- PXN: involved in, TAS PMID:7534286
- PYCARD: involved in, NAS PMID:12019269
- RAC2 (Rac family small GTPase 2): involved in, TAS PMID:2674130; IBA
- RAF1: involved in, TAS PMID:8063729; IEA
- RALA: involved in, TAS PMID:10848592; TAS PMID:2550440; IEA
- RALB: involved in, TAS PMID:2120779; IEA
- RANBP1: involved in, TAS PMID:16130169; TAS PMID:7882974
- RANGAP1: involved in, TAS PMID:7878053; IEA
- RAP1GAP: involved in, NAS PMID:10476970; TAS PMID:1904317
- RAP2B: involved in, TAS PMID:2118648; IEA
- RAPGEF1: involved in, NAS PMID:7512734
- RAPGEF3: involved in, TAS PMID:9853756
- RARB: involved in, TAS PMID:2833708
- RASA1 (RAS p21 protein activator 1): involved in, IDA PMID:1756860
- RASA2: involved in, TAS PMID:8699317; TAS PMID:8812506
- RASA3 (RAS p21 protein activator 3): involved in, TAS PMID:7637787
- RASAL1: involved in, TAS PMID:9751798
- RASAL2: involved in, TAS PMID:9877179
- RASD1 (ras related dexamethasone induced 1): involved in, TAS PMID:10471929; TAS PMID:10673050; IBA
- RASGRF1: involved in, TAS PMID:7684828
- RASGRP1: involved in, TAS PMID:9789079
- RASGRP2 (RAS guanyl releasing protein 2): involved in, TAS PMID:9789079
- RBPJL: involved in, TAS PMID:9929984
- RCVRN: involved in, TAS PMID:1672047
- RET: involved in, TAS PMID:7824936
- RGS1: involved in, IDA PMID:10480894; NAS PMID:8241276
- RHBDL1: involved in, TAS PMID:9662444
- RHEB: involved in, TAS PMID:8661031; IEA
- RIPK2 (receptor interacting serine/threonine kinase 2): involved in, TAS PMID:9642260; IBA
- RIPK3: involved in, TAS PMID:10339433; IBA
- RIT1 (Ras like without CAAX 1): involved in, TAS PMID:8918462; IEA
- RLN1: involved in, NAS PMID:6298628
- RND2: involved in, TAS PMID:8938427; IBA
- RNF14: involved in, TAS PMID:10085091
- ROCK1: involved in, TAS PMID:10436159; IEA
- ROR2 (ROR family WNT receptor 2): involved in, TAS PMID:1334494; IMP PMID:19486338
- RPS6KA1: involved in, TAS PMID:8141249
- RPS6KA2: involved in, NAS PMID:7623830
- RPS6KA3: involved in, TAS PMID:10436156
- RPS6KA6: involved in, TAS PMID:10644430
- RPS6KB1: involved in, TAS PMID:1922062; IEA
- RPS6KB2: involved in, TAS PMID:9804755; IEA
- RPS6KC1: involved in, TAS PMID:10552933
- RSU1: involved in, TAS PMID:1508180; IEA
- RTKN: involved in, IDA PMID:10940294; IEA
- RYK: involved in, TAS PMID:8386829
- S100A11: involved in, TAS PMID:16130169
- S100A6 (S100 calcium binding protein A6): involved in, TAS PMID:16130169
- SCGB1A1: involved in, NAS PMID:10587371; IEA
- SERGEF: involved in, TAS PMID:10571079
- SFN: involved in, TAS PMID:8515476; IBA
- SFRP5: involved in, TAS PMID:10072424
- SH2D2A: involved in, TAS PMID:9468509
- SH3BP2: involved in, TAS PMID:9299232; IEA
- SH3BP5: involved in, TAS PMID:9571151
- SH3GL1: involved in, TAS PMID:9169142
- SH3GL2: involved in, TAS PMID:9169142
- SH3GL3: involved in, TAS PMID:9169142
- SHB: involved in, TAS PMID:8302579; IEA
- SIGLEC8: involved in, TAS PMID:10625619
- SIPA1: involved in, TAS PMID:9346962
- SIRPB1 (signal regulatory protein beta 1): involved in, TAS PMID:9062191
- SIT1 (signaling threshold regulating transmembrane adaptor 1): involved in, TAS PMID:10209036; IEA
- SKAP2: involved in, TAS PMID:9837776
- SMAD1: involved in, NAS PMID:9759503
- SMAD5: involved in, NAS PMID:9759503
- SMAD5-AS1 (SMAD5 antisense RNA 1): involved in, TAS PMID:10049768
- SMPD1 (sphingomyelin phosphodiesterase 1): involved in, TAS PMID:7670466
- SOS1: involved in, NAS PMID:8493579
- SPN: involved in, TAS PMID:2023632
- SRC: involved in, TAS PMID:10734107; TAS PMID:9020193
- SRI: involved in, TAS PMID:16130169
- STAC: involved in, NAS PMID:8954993
- STAM: involved in, TAS PMID:8780729
- STAT3: involved in, TAS PMID:10205054; TAS PMID:7512451; IEA
- STK24: involved in, TAS PMID:9353338
- STK25: involved in, TAS PMID:8887545
- STK39: involved in, IMP PMID:16669787
- STK4: involved in, TAS PMID:7665586; TAS PMID:8816758; IEA
- STMN1 (stathmin 1): involved in, NAS PMID:8003023
- SUFU: involved in, TAS PMID:10559945; IEA
- TAAR5: involved in, TAS PMID:9464258
- TANK: involved in, TAS PMID:8710854
- TBXT: involved in, NAS PMID:8963900
- TEX2: involved in, NAS PMID:16449791
- TG: involved in, NAS PMID:3016640
- TGFBR1: involved in, IDA PMID:14633705
- TGFBRAP1: involved in, IDA PMID:11278302
- THAP12: involved in, TAS PMID:9447982
- TIE1: involved in, TAS PMID:1312667
- TLE1: involved in, TAS PMID:8808280
- TLE2: involved in, TAS PMID:8808280
- TLE3: involved in, TAS PMID:8808280
- TLR3: involved in, TAS PMID:10426995; TAS PMID:9435236; IEA
- TLR6 (toll like receptor 6): involved in, TAS PMID:10231569; IEA
- TMED1: involved in, TAS PMID:8621446
- TMEM102 (transmembrane protein 102): involved in, IDA PMID:17828305
- TMIGD3: involved in, TAS PMID:8399349; TAS PMID:9380026
- TNFAIP6: involved in, TAS PMID:1730767
- TNFRSF10A: involved in, TAS PMID:9082980; IEA
- TNFRSF11A: involved in, TAS PMID:9367155
- TNFRSF11B: involved in, TAS PMID:9168977; IEA
- TNFRSF17: involved in, TAS PMID:10908663
- TNFRSF18: involved in, TAS PMID:10074428
- TNFRSF25: involved in, TAS PMID:8875942; TAS PMID:8994832; IEA
- TNFRSF8: involved in, TAS PMID:10192335; IEA
- TNFSF10: involved in, TAS PMID:8663110; TAS PMID:8777713
- TNFSF12 (TNF superfamily member 12): involved in, TAS PMID:9560343; IEA
- TNFSF13: involved in, TAS PMID:9743536
- TNFSF13B: involved in, TAS PMID:10908663
- TNFSF14: involved in, TAS PMID:10799510; NAS PMID:12393901; TAS PMID:9560343
- TNFSF15: involved in, NAS PMID:9872942
- TNFSF18: involved in, TAS PMID:10074428; IEA
- TNFSF4: involved in, TAS PMID:7913952
- TOLLIP: involved in, IPI with TLR2 PMID:11441107
- TOM1L1: involved in, IDA PMID:16479011; IBA
- TOM1L2: involved in, IDA PMID:16479011; IBA
- TP53BP2: involved in, TAS PMID:9748285
- TPTE: involved in, TAS PMID:10598804
- TRADD: involved in, TAS PMID:7758105; IEA
- TRAF2: involved in, TAS PMID:8702708; IEA
- TRAF3: involved in, TAS PMID:7530216; IEA
- TRAF5: involved in, TAS PMID:9511754; IEA
- TRAIP: involved in, TAS PMID:9104814; IEA
- TRAT1: involved in, TAS PMID:9687533
- TRH: involved in, TAS PMID:2126343
- TRHDE: involved in, TAS PMID:10491199
- TRIM54: involved in, NAS PMID:11243782
- TRIM55: involved in, NAS PMID:11243782
- TRIM63: involved in, NAS PMID:11243782
- TRIP10: involved in, TAS PMID:9210375; IEA
- TXNRD1: involved in, NAS PMID:8921404
- TYRO3: involved in, NAS PMID:7511603
- TYROBP: involved in, TAS PMID:9490415
- UTS2R: involved in, TAS PMID:10499587
- VAC14: involved in, NAS PMID:8611628
- VAV2: involved in, TAS PMID:7762982
- VEGFC: involved in, TAS PMID:8617204
- VIPR2: involved in, TAS PMID:7811244
- VLDLR: involved in, TAS PMID:10380922
- WIF1: involved in, NAS PMID:10201374
- WNK1: involved in, IDA PMID:16669787
- WNK4: involved in, IBA; IEA; ISO PMID:19690383
- WNT11: involved in, IMP PMID:20219091
- WNT8B (Wnt family member 8B): involved in, TAS PMID:9536085
- XCL1: involved in, IC PMID:9632725
- XCL2: involved in, TAS PMID:7875320
- YWHAZ: involved in, TAS PMID:16130169; IMP PMID:31024343; IBA
- ZFYVE16: involved in, NAS PMID:11546807
- ZPR1 (ZPR1 zinc finger): involved in, TAS PMID:8650580

Genes annotated directly: involved in, IEA (438):
A0A2R8Y5I8, A0A2R8Y747, A0A499FJF3, ABL1, ABR, ADA2, AIMP1, AMBN, ANGPTL8, ANK1, ANK2, ANK3, ANKDD1A, ANKDD1B, APBB1IP, APOA2, APOB, ARAF, ARAP1, ARAP2, ARAP3, ARHGAP1, ARHGAP10, ARHGAP11A, ARHGAP11B,
ARHGAP12, ARHGAP15, ARHGAP17, ARHGAP18, ARHGAP19, ARHGAP20, ARHGAP21, ARHGAP22, ARHGAP23, ARHGAP24, ARHGAP25, ARHGAP26, ARHGAP27, ARHGAP28, ARHGAP29, ARHGAP30, ARHGAP31, ARHGAP32, ARHGAP33, ARHGAP35, ARHGAP36, ARHGAP39, ARHGAP4, ARHGAP40, ARHGAP42,
ARHGAP44, ARHGAP45, ARHGAP5, ARHGAP6, ARHGAP8, ARHGAP9, ARRB1, ARRB2, BANK1, BARGIN, BGLAP, BRAF, C1QA, C1QB, C1QC, C1QTNF12, C1QTNF2, C1QTNF5, C1QTNF7, C1QTNF8, C1QTNF9, C1QTNF9B, CCDC88A, CCDC88C, CD72,
CD86, CDKN1B, CDNF, CELSR3, CFC1, CFC1B, CGB1, CHGB, CHLSN, CHN1, CHN2, CLEC11A, CMKLR1, CMKLR2, CORT, CRADD, CRIPTO, CSF2, CSPG5, CUL3, CUL5, DAPK1, DEPDC1B, DGKA, DGKB,
DGKE, DGKG, DGKH, DGKI, DGKK, DGKQ, DGKZ, DIRAS1, DIRAS2, DIRAS3, DKK1, DLC1, DTHD1, DUSP22, ECE1, ECM1, EDARADD, EMILIN1, ENDOU, ENHO, ERAS, ERFE, FADD, FAM13A, FAM13B,
FARP2, FBN1, FBN2, FBN3, FGF5, FGF8, FGL1, FKBP8, FNBP1, FNBP1L, FPR2, GALP, GCG, GKN1, GMIP, GNA12, GNA15, GNAI1, GNAI3, GNAO1, GNAQ, GNAS, GNAT2, GNAT3, GNAZ,
GNB2, GNB3, GNB4, GPR146, GPR157, GPR33, GRB10, GRB7, GRID1, GRID2, GRIN3A, GRK1, GRK2, GRK4, GRK5, GRK6, GRK7, GUCA2A, HAMP, HCRT, HGF, HLA-C, HLA-E, HMGB1, HMGB1P1,
HSH2D, HSPA8, ICAM1, ICAM2, ICAM4, ICAM5, IFIH1, IFNB1, IGFBP7, IGFBPL1, IL17D, IL18RAP, IL1R1, IL1RAP, IL1RAPL1, IL1RAPL2, IL1RN, IL22, IL24, IL36RN, INPP5B, INS-IGF2, INSL4, INSL5, INSL6,
IRAK1, IRAK2, IRAK3, IRAK4, IRF7, ITPRIPL1, IZUMO1, KAZALD1, KITLG, KNG1, KRAS, LAMB1, LAMC1, LAT, LEP, LGALS1, LGALS9, LGALS9B, LGALS9C, LGI1, LOC112268384, LOC124905359, LRP2, LRRD1, LSP1,
MAP3K7, MAP3K8, METRN, METRNL, MICA, MLN, MMRN1, MMRN2, MRAS, MYO10, MYO9A, MYO9B, NBL1, NCR3LG1, NECTIN2, NECTIN4, NENF, NFKB1, NFKB2, NGF, NGFR, NLK, NLRP6, NOSTRIN, NRAS,
NXNL1, OCRL, OSGIN1, OSGIN2, PCNT, PCSK1N, PDCD1LG2, PDE10A, PDE1A, PDE1B, PDE1C, PDE2A, PDE3A, PDE3B, PDE4B, PDE4C, PDE4D, PDE5A, PDE6A, PDE6B, PDE6C, PDE7A, PDE8A, PDE8B, PGLYRP1,
PIK3AP1, PIK3R1, PIK3R2, PLCB2, PLCB3, PLCB4, PLCD1, PLCD3, PLCD4, PLCE1, PLCG1, PLCG2, PLCH1, PLCH2, PLCL1, PLCL2, PLCZ1, PMCH, PMCHL1, PMCHL2, PPP1R12A, PPP1R12C, PPP1R1A, PPP1R1C, PPP2R5A,
PPP2R5B, PPP2R5D, PPP2R5E, PREX2, PRKCQ, PTCH1, PTGDR2, PVR, RABEP1, RABEP2, RACGAP1, RADIL, RAET1E, RAET1G, RAET1L, RALBP1, RALGDS, RAP1A, RAP1B, RAP1BL, RAP2A, RAP2C, RAPGEF2, RAPGEF6, RAPH1,
RASIP1, RASSF1, RASSF10, RASSF7, RASSF8, RASSF9, REG1A, REG1B, REG3A, RETN, RETNLB, RGL1, RGL2, RGL3, RGS12, RGS14, RHEBL1, RHPN1, RHPN2, RIN1, RIN2, RIN3, RIPK1, RIT2, RLN2,
RLN3, ROCK2, RRAS, RRAS2, RTKN2, RXFP1, RXFP2, SAG, SARM1, SAV1, SCGB3A1, SECTM1, SELPLG, SH2B1, SH2B2, SH2B3, SH3BP1, SHF, SIGIRR, SNX17, SNX27, SPARCL1, SPX, SRGAP1, SRGAP2,
SRGAP3, STARD13, STARD8, STAT1, STAT2, STAT4, STAT5A, STAT5B, STAT6, STC1, STC2, STK3, STUB1, SYDE1, SYDE2, TAFA1, TAFA2, TAFA3, TAFA4, TAGAP, TAS2R4, TENM1, TENM2, TENM3, TENM4,
THOC1, TIAM1, TIAM2, TICAM1, TICAM2, TIFA, TIFAB, TIMP1, TIRAP, TLR1, TLR10, TLR2, TLR4, TLR5, TLR7, TLR8, TLR9, TMDD1, TNFRSF10B, TNFRSF1A, TNFRSF21, TNK2, TRAF1, TRAF4, TRAF6,
ULBP1, ULBP2, ULBP3, ULK1, ULK2, UNC5A, UNC5B, UNC5C, UNC5CL, UNC5D, UTS2, VGF, ZP3

Genes annotated directly: involved in, IBA (247):
GRB2, VRK3, BEX5, OR1J2, CD300H, LAMA3, OLFML2B, PPM1L, OR1N1, DUSP9, OLFM3, MOB3C, OR1E1, BEX3, CD84, OR7A2P, MOS, CD2, CD300E, PNCK, PTPN9, CNTNAP4, PLPPR5, MVP, IGSF1,
PTPN7, PTPRE, CEACAM3, CNTNAP3B, SLAMF1, DUSP15, MYLK3, OR1A2, KREMEN2, DUSP4, YWHAH, CDK3, TRIP6, SACK1D, MAP3K10, TREML1, PTPRU, GRAP, OR7D2, NDRG4, OLFM1, OR1F2P, CTTN, OR1B1, OR7A5,
NDRG3, OR1L4, CD300LG, YWHAQ, TTBK1, OR1D5, OR1N2, CD69, CARD9, CDC42, CSNK1A1L, OR1P1, MYLK4, GAB3, PTPRJ, PIGR, PLPPR4, FAM3C, COMMD6, TCP11L2, OR1L8, TM2D3, OR1M1, PHKG2, TOM1,
OR8S1, PLPPR1, MAP3K21, RHOQ, CD48, DUSP7, DUSP6, CEACAM4, GRAP2, CEACAM7, FAM3D, MAGI1, TM2D2, CARD10, YWHAE, TCP11L1, STK11, CNTNAP3, OR7C2, PPM1F, CBL, PP2D1, PHKG1, HCLS1, TCP11X2,
OR1L1, PTPRG, SACK1C, LMBR1, BEX2, RHOBTB1, YWHAB, ILKAP, CNTNAP5, CEACAM20, PLPPR2, CDC7, RHOH, OR7D4, PPM1G, MAGI3, OR7A17, PDPN, CBLC, OR7E24, PTPRH, TCP11X1, TAMALIN, RHOB, MOB2,
MYOC, STAM2, DUSP16, SLAMF9, PLPP3, ANGPT4, FAM3B, TSPEAR, OR1S1, PILRB, PTPRA, RHOJ, MAGI2, SLAMF8, RHOC, DUSP8, OR2AT4, PTPN5, AKAP12, FAM3A, CD300A, VRK1, OLFM4, OR1L3, CASKIN2,
OR1A1, OR7G3, LAMA1, OR7C1, SACK1F, RHOBTB2, PTPRS, RND1, COMMD8, CLEC12A, CDK2, OSCAR, OR1D4, CD300C, PLPPR3, BEX1, OLFML1, DUSP10, RHOU, CAMK1G, MEGF8, SACK1H, PTPRR, OR1S2, NDRG2,
LAMA4, OR1Q1, DUSP1, CEACAM1, YWHAG, OLFML2A, CD58, COMMD4, OR7G2, TTBK2, CARD14, MOB3B, NDRG1, FCMR, MAP3K9, NPR3, VSTM1, CEACAM21, OR1C1, DUSP5, FCAMR, OR1J1, RND3, CDK6, OR7A10,
EGFLAM, PLPP2, OLFML3, PTPRF, CSNK1D, TARM1, OR7G1, OR1E3, KREMEN1, PTPRD, OR1I1, PPM1E, OR1L6, OR3A4P, RHOV, CSNK1G1, TREM2, PTPRC, MYLK2, LAMA2, SACK1E, RHOF, OLFM2, CAMK1D, MOB3A,
SACK1B, GAB4, SLAMF6, CDK4, LY9, OR1J4, RASD2, CAMKV, OR1D2, TCP11, SLAMF7, GLDN, PTPRZ1, SLA, CSPG4, CLEC1A, OR1F12P, SAMD15, CNTNAP2, DUSP2, PRKG2, VRK2

Genes annotated directly: involved in, IEA; IBA (9):
RASSF2 RASSF6 RASSF5 RASSF3 RASSF4 CCN1 GKAP1 CCN2 CCN3

Genes annotated directly: involved in, ISS; IEA (7):
GATA3, JAK2, SOX9, CALCOCO1, SOX8, GREM1, RGMB

Genes annotated directly: involved in, IBA; IEA (4):
- CARD11 (caspase recruitment domain family member 11)
- GAB1 (GRB2 associated binding protein 1)
- GAB2 (GRB2 associated binding protein 2)
- TAB1 (TGF-beta activated kinase 1 (MAP3K7) binding protein 1)

Complexes and other annotated entities (7):
- Interleukin-12 complex: involved in, IEA
- Interleukin-37 receptor-ligand complex: involved in, IEA
- Interleukin-17A complex: involved in, IEA
- AMH-AMHR2 reproduction development complex: involved in, IEA
- Insulin complex: involved in, IEA
- Interleukin-26 complex: involved in, IEA
- Interleukin-37 complex: involved in, IEA
